# regulation of signaling

Organism: Homo sapiens
Source: Gene Ontology annotations
Aspect: biological process
Further genes annotated only to more specific terms: 3507
Evidence codes: IBA biological aspect of ancestor; IEA electronic annotation

Any process that modulates the frequency, rate or extent of a signaling process.

Genes annotated directly (2):
- GNRH1 (gonadotropin releasing hormone 1): involved in, IBA
- MTURN (maturin, neural progenitor differentiation regulator homolog): involved in, IBA

Genes annotated directly: involved in, IEA (14):
- CBL (Cbl proto-oncogene)
- CBLB (Cbl proto-oncogene B)
- CBLC (Cbl proto-oncogene C)
- GSG1L (GSG1 like)
- ITSN1 (intersectin 1)
- LIF (LIF interleukin 6 family cytokine)
- LMO7 (LIM domain 7)
- MADD (MAP kinase activating death domain)
- NEDD4 (NEDD4 E3 ubiquitin protein ligase)
- NEURL1 (neuralized E3 ubiquitin protein ligase 1)
- NRG1 (neuregulin 1)
- OSM (oncostatin M)
- PLK3 (polo like kinase 3)
- RPTOR (regulatory associated protein of MTOR complex 1)

Identifier: GO:0023051
Parent terms: is a regulation of biological process
Regulates: regulates signaling
Child terms with annotated genes: regulation of receptor recycling (23); regulation of signal transduction (3081); positive regulation of signaling (1773); negative regulation of signaling (1477); regulation of hormone secretion (243); regulation of Wnt protein secretion (5); regulation of trans-synaptic signaling (491)
